Organism: Homo sapiens
Source: ChIP-Atlas target genes
Method: ChIP-seq peaks within 1 kb of the transcription start site, averaged over public experiments; at most 1,000 genes are listed

Genes ranked by mean peak score (618):
H1-2, H1-10, TRAPPC9, H1-4, TSC22D4, PHF23, H1-3, AHDC1, PPP1R18, TUBA1C, SLC16A3, TMEM164, BRD3OS, ACVR1, PTPN4, RALA, SLC39A13, ZNF595, FAM13A, SPACA6, STX16, MRPL55, ERICH6, RGS9, APOBEC3D,
COTL1, H1-5, TGFB1, H3-3B, HDDC2, HEXIM1, SLC29A4, ETS2, SFXN2, ARL3, TFAP2A, HIVEP2, MBD1, APOBEC3G, H2AC19, H2AC18, SLC12A4, H2BC11, H2AC11, HOMER1, RGS3, H2BC8, H2AC8, RGS10, EHD2,
H2BC12, H2AC12, EXPH5, PBX2, RCAN3, ZNF462, POTEE, FKBP4, H2BC17, H2AC17, MAML3, FBXO41, PAQR7, TRIM21, TCF20, SETD1B, WDR74, EBI3, PEAK3, PPDPF, CYRIB, DNAJB4, APOBEC3F, PALS2, GLIPR1L2,
FAM149B1, ECD, ZSCAN5A, H1-0, H2BC21, H2AC21, H2AC20, TFDP1, H4C3, IRF2BP1, RHOC, MAN1A2, ZFAND3, TBC1D1, CCND2, CACNB3, ZNF148, FGGY, H3C4, H2BC7, H2AC7, ZNF34, ALMS1, LARP1B, OPLAH,
FAM78A, LARP1, H2BC13, H2AC13, NDUFAB1, APBB2, RNF223, ITPRID2, MRPS5, SEMA4B, MAP3K8, SLC38A10, KMT2B, IRF2, SLC2A1, UNC13D, H4C5, POGK, NSG2, H2BC4, H2AC6, ATXN10, HDAC11, BAIAP2L1, GSTA4,
DENND4A, H4C15, H4C14, LHX6, H2AC4, P4HB, INPP5B, DRC8, RNPEP, ADGRG1, NPEPPS, RBM47, SPINT1, HS2ST1, LHX2, PLAUR, CCDC69, BSPH1, IGF2BP3, ERAP1, ZFHX2, H3-3A, GART, PDE8A, CDK18,
PABIR3, PABIR2, SPRY3, ALDOA, RB1, SYNJ2, ETV3, KPNB1, NDRG2, EIF4A3, MRGPRE, SIRT4, H2BC26, H2AC25, DEPDC5, PDZK1, EREG, ADSS1, SP3, BDH1, PRAME, SLC25A42, CENPN, AKT1S1, SNX14,
GREB1, CHST12, SACK1D, CDK13, LZTS3, H2BC5, MAD2L1BP, GTPBP2, SEC24C, MTFMT, YJU2, BRD2, RAP1A, NHLRC4, H4C12, ATXN1, KCNN4, PDE4DIP, PPP3CA, MZB1, EMP3, ZNF768, LTA4H, RPH3A, HK1,
CA11, H3C13, VDR, POMGNT1, ZNF668, ZNF646, MYO18A, NCOA2, WDR27, C6orf120, UTP3, BAIAP2, CEACAM21, ADAMTS3, DPEP2, NTAN1, ZNF71, CALHM2, SLC22A23, LMO4, PANK2, ZNF593, C1orf232, SHOX2, NCOA7,
CASP8, HDGF, ZSCAN31, TTC9C, HNRNPUL2, USP36, PRRT3, H2BC14, H2AC14, TMBIM4, ZDHHC24, ACTN3, ZCCHC14, DARS1, RAB3IL1, SNUPN, MTFP1, SMAD7, KCTD1, FBXL19, SHISA5, BPTF, H4C11, SYNCRIP, TSLIG1,
RBBP4, ZNG1E, MEIS2, BCAS3, RC3H2, LY6E, AKAP11, JAK1, GNL3L, NUP214, CDC50A, SCMH1, ATP5F1E, TNFSF9, TGIF1, DMRT2, SPRING1, RTEL1, RNFT2, IL18R1, WBP1L, CCDC8, H4C2, FBRS, ATXN7L1,
TIAL1, H2BC3, SPATA2, NPAS4, UBE2L5, ZNG1C, MARF1, BRD7, ECE1, PPM1D, SYNE3, SPATC1L, SLC25A6, RALGPS1, POLDIP3, H4C8, PIP4P2, NUDT8, C12orf57, ALKBH2, HSPB2, CRYAB, ADAMTSL5, SEMA6C, MVB12A,
ZNG1F, NUP155, DOCK7, EIF4E, ADGRG3, TTYH3, GGT1, FAM53A, CHCHD6, SPAST, FBXW11, EIF3G, PAXX, ATP11A, TMEM119, PTPN23, CASP7, TSPOAP1, IER3, FLOT1, TM9SF4, INPP1, H3C1, ARFGEF2, FAM120B,
DLL1, LPAR5, TFB2M, CNST, PNPLA6, H4C4, ARHGEF1, RBM45, LLGL2, PFDN4, NFIX, FOS, TBX1, PRSS33, C2CD2L, TIPE1, PHF21A, DNMT3B, ZSWIM4, ATXN7L2, MEX3C, H3C7, H2BC9, EXOSC3, PROSER1,
NHLRC3, PARP8, SRSF2, MFSD11, VPS26C, PPIL2, NRSN2, SH3KBP1, TYROBP, RTN4, CYFIP1, COL6A1, MOB3A, IZUMO4, RCE1, OVOL2, NME1-NME2, NME1, SMG1, HTR5A, SRSF3, PRR5, PLPP3, IQUB, ARHGAP6,
TMCC3, TRAPPC4, RPS25, CLDN7, GABBR1, DEDD, VPS52, RPS18, LCN8, P2RX6, H2BC15, H2AC15, H3C3, NAB2, ZNF302, SWSAP1, RBMS1, MACIR, IQSEC2, FXN, SAFB2, SAFB, MIIP, NFIC, CYP1B1,
PLK5, KRT10, ATP8B3, TCF7L2, DDAH2, C5AR2, SIGIRR, RIN3, AEBP2, VPS33A, STRIP1, FOXP4, DYRK1A, CLPX, GGCX, ZNF391, ASXL1, UFD1, CDC45, KPTN, HAUS7, H2BC18, AHNAK, FBP1, MEOX1,
USP17L5, USP17L30, USP17L29, USP17L28, USP17L27, USP17L26, USP17L25, USP17L24, CNTRL, C5, ZCCHC24, MANEAL, TUBD1, TMEM37, RPS6KB1, POU3F2, GNAQ, CCDC136, ARHGAP5, TMEM98, FRAT2, H2BC10, SAMD9L, ITGB2, VWA8,
UBE3C, ZNF467, MIER1, DNAI4, KHDRBS3, NAGLU, TMEM248, ZDHHC12, SNN, MICOS10-NBL1, MICOS10, CSNK2A2, CAMK2N1, KSR2, ELMO2, CCDC124, DHX40, C19orf53, SYMPK, GP1BB, FOXA3, AKNA, ZC3H10, KXD1, EHBP1L1,
CREM, GLS2, TRIM14, DNPH1, TEX35, PLIN5, POTEF, TFE3, SIPA1L3, ENOSF1, PPP1R3B, DCUN1D4, UTP11, STS, PABPN1L, H3C12, ELP5, CTDNEP1, RC3H1, ITGB3BP, EFCAB7, UPF1, PCSK9, EML2, REV3L,
CRKL, PHF19, OSM, OSBPL7, UNK, FAM117A, SSBP1, SUMO3, PIK3R1, LOC101928764, WWC3, KANK1, APOBEC3B, SAMD4A, SUCLG2, TM7SF3, CALCOCO1, ZFAND5, IL17RA, SPC24, HS3ST1, ASCL5, RAD52, PYGM, FBXO17,
XPR1, NUF2, EHD1, CCT5, ATPSCKMT, RER1, NEU1, NDUFS7, MSRB3, MORN1, LGALS1, HMGA1, SLC6A8, SH2D3C, PNCK, ZNF286A, SCAMP3, PCGF6, RNF135, GRK3, GMFG, TRIM37, POLRMT, GBX1, RREB1,
DUSP16, ABCD3, SRXN1, TTC39C, DYNLT4, LZTR1, CFDP1, C1orf74, BTBD19, TMEM208, PPP1R11, FBXL9P, AJUBA, RNF122, C2CD2, PPIA, CSNK1E, BAG6, ZNF83, RNASEH2C, ZNF613, SYCE2, PPP1R13L, POLR1G, MSH4,
IRF5, ANGPTL6, PAXBP1, EFHC1, IREB2, GTF2IRD1, CARD9, ZNF260, PBX1, ZFP69B, TOP3B, RFXANK, BORCS8, WSB1, PLXNA4, ECM1, HAPSTR1, SYF2, ZNF484, TIGD6, TARBP1, HMGXB3, WNT2B, VAV1, SIDT2,
CD19, ELL2, ARMH3, TANC2, TTI2, PDE2A, HIC2, WFDC3, NUTM1, NOP10, MED15, DNTTIP1, TMCC2, GPX1, ARTN, TCAF2, CCDC59, TMEM242

Factor: NFXL1 (nuclear transcription factor, X-box binding like 1)
